GSK1392956A
Homo sapiens, DSigDB

Evidence: kinase inhibitor profiling, GSK panel

Targets (4):
- IGF1R (insulin like growth factor 1 receptor): 7.39% of control activity at 1uM
- INSR (insulin receptor): -9.65% of control activity at 0.1uM; -16.5% of control activity at 1uM
- LTK (leukocyte receptor tyrosine kinase): 11.35% of control activity at 1uM
- PTK2B (protein tyrosine kinase 2 beta): 12.7% of control activity at 0.1uM; 3.45% of control activity at 1uM
